presynaptic active zone membrane (GO:0048787)
Rattus norvegicus, miEAA, GO Annotations indirect mature

microRNAs (12):
- rno-miR-17-5p
- rno-miR-29a-3p
- rno-miR-146a-5p
- rno-miR-34a-5p
- rno-miR-133a-3p
- rno-miR-29c-3p
- rno-miR-181a-5p
- rno-miR-128-3p
- rno-miR-29b-3p
- rno-miR-497-5p
- rno-miR-298-5p
- rno-miR-24-3p
